Phenotype: normal growth on clotrimazole
Species: Schizosaccharomyces pombe
Database: PomBase single-locus phenotype annotations
Description: A phenotype in which vegetative cell population growth is normal (i.e. indistinguishable from wild type) in a medium containing clotrimazole.
Identifier: FYPO:0002643
Synonyms: normal cell population growth in presence of clotrimazole; normal cell population growth on clotrimazole; normal vegetative cell population growth on clotrimazole
Parent terms: is a normal vegetative cell population growth

Genes whose perturbation gives this phenotype (14):
- atg4 (Atg8 deconjugator Atg4): atg4delta (deletion, cell growth assay) PMID:22252817
- bfr1 (plasma membrane brefeldin A efflux transporter Bfr1): bfr1+ (wild_type, Overexpression, cell growth assay) PMID:26628015
- cam1 (calmodulin): cam1+ (wild_type, Overexpression, cell growth assay) PMID:26628015
- cnb1 (calcineurin regulatory subunit B): cnb1+ (wild_type, Overexpression, cell growth assay) PMID:26628015
- erg1 (squalene monooxygenase Erg1): erg1+ (wild_type, Overexpression, cell growth assay) PMID:26628015
- erg11 (sterol 14-demethylase): erg11+ (wild_type, Overexpression, cell growth assay) PMID:26628015
- gos1 (SNARE protein Gos1): gos1delta (deletion, cell growth assay) PMID:22252817
- mim1 (MIM complex subunit Mim1): mim1delta (deletion, cell growth assay) PMID:22252817
- phb1 (prohibitin Phb1): phb1+ (wild_type, Overexpression, cell growth assay) PMID:30181366
- ppb1 (calcium-dependent serine/threonine protein phosphatase calcineurin catalytic subunit Ppb1): ppb1+ (wild_type, Overexpression, cell growth assay) PMID:26628015; ppb1deltaC (unknown, Overexpression, cell growth assay) PMID:26628015
- prt1 (transcription factor): prt1+ (wild_type, Overexpression, cell growth assay) PMID:26628015
- sap18 (SAP128 family histone deacetylase complex subunit): sap18delta (deletion, cell growth assay) PMID:22252817
- SPOM_SPAC4G8.08 (mitochondrial iron ion transporter): mrs4delta (deletion, cell growth assay) PMID:22252817
- trt1 (telomerase reverse transcriptase Trt1): trt1delta (deletion, cell growth assay) PMID:22252817
